Gene list: PMC11495544-JPN-240026-at-2.pdf-165-NFIB_NFIB
Species: Homo sapiens
Database: Harmonizome dataset Rummagene Transcription Factor Associations 2026
Study: PMC11495544
Set type: transcription factor
Association: gene-transcription factor associations from automated text-mining of biomedical literature
Measurement: association by text-mining

Genes (29):
- BASP1 (brain abundant membrane attached signal protein 1)
- C18orf32 (chromosome 18 open reading frame 32)
- C1QB (complement C1q B chain)
- CFAP20 (cilia and flagella associated protein 20)
- CITED2 (Cbp/p300 interacting transactivator with ED-rich tail 2)
- DDT (D-dopachrome tautomerase)
- EIF1 (eukaryotic translation initiation factor 1)
- EIF4A2 (eukaryotic translation initiation factor 4A2)
- ERV3-1 (endogenous retrovirus group 3 member 1, envelope)
- GAPDH (glyceraldehyde-3-phosphate dehydrogenase)
- LUC7L2 (LUC7 like 2, pre-mRNA splicing factor)
- MRPL57 (mitochondrial ribosomal protein L57)
- MYDGF (myeloid derived growth factor)
- NACA (nascent polypeptide associated complex subunit alpha)
- NBEAL1 (neurobeachin like 1)
- NOP53 (NOP53 ribosome biogenesis factor)
- PABPN1 (poly(A) binding protein nuclear 1)
- PSMB7 (proteasome 20S subunit beta 7)
- PTMS (parathymosin)
- PYURF (PIGY upstream open reading frame)
- RPL23 (ribosomal protein L23)
- RPLP0 (ribosomal protein lateral stalk subunit P0)
- RPS21 (ribosomal protein S21)
- RPS7 (ribosomal protein S7)
- SOX2 (SRY-box transcription factor 2)
- TCAF1 (TRPM8 channel associated factor 1)
- TPT1 (tumor protein, translationally-controlled 1)
- TRIR (telomerase RNA component interacting RNase)
- UBC (ubiquitin C)
